Organism: Danio rerio
Source: FishEnrichr library GO Biological Process 2018
Set type: genes annotated to a Gene Ontology biological process

Genes (10):
dusp6 notch1a osr1 pou5f3 sox32 tbx16 tbxta ved ventx vox

Gene list: regulation of endodermal cell differentiation (GO:1903224)
